Keratoderma, Palmoplantar, Diffuse
Homo sapiens, Enrichr library DisGeNET

Set type: genes associated with a disease
Resource: https://www.disgenet.org

Genes (12):
KRT14, SNAP29, KRT16, KLHL24, AQP5, KRT1, RARA, KRT9, CYGB, TSC1, SLURP1, RHBDF2
